# Fanconi anemia complementation group S

Organism: Rattus norvegicus
Source: Alliance of Genome Resources disease annotations
Evidence codes: IEA electronic annotation

A Fanconi anemia characterized by developmental delay apparent from infancy, short stature, microcephaly, and coarse dysmorphic features that has material basis in compound heterozygous or homozygous mutation in the BRCA1 gene on chromosome 17q21.

Associated genes (1):
- Brca1 (BRCA1, DNA repair associated): implicated via orthology, IEA based on BRCA1 (Hsa)

Identifier: DOID:0060979
Synonyms: FANCS
Parent terms: is a autosomal recessive disease; is a Fanconi anemia
